Organism: Homo sapiens
Source: Harmonizome dataset PFOCR Pathway Figure Associations 2024
Set type: pathway
Association: protein-pathway associations extracted from figures in published literature
Measurement: association by literature curation

Genes (8):
- S100A9 (S100 calcium binding protein A9)
- RAC2 (Rac family small GTPase 2)
- NLRP3 (NLR family pyrin domain containing 3)
- RHO (rhodopsin)
- PPARA (peroxisome proliferator activated receptor alpha)
- MYD88 (MYD88 innate immune signal transduction adaptor)
- TLR4 (toll like receptor 4)
- RAC1 (Rac family small GTPase 1)

Gene set: PMC11294427__F2
S100A9 binds to Toll‐like receptor 4 (TLR4) to activate downstream pathways for biological effects (Pathway Figure Optical Character Recognition, )
Study: PMC11294427
Link: https://pfocr.wikipathways.org/figures/PMC11294427__F2.html
